Organism: Synechococcus elongatus PCC 7942
Source: iModulonDB, dataset elprecise300
Method: independent component analysis of an RNA expression compendium
Expression variance explained: 1.07%

Member genes:
- Synpcc7942_0191
- Synpcc7942_0525
- Synpcc7942_0826
- Synpcc7942_0851
- Synpcc7942_0959
- Synpcc7942_1126
- Synpcc7942_1262
- Synpcc7942_1263
- Synpcc7942_1630
- Synpcc7942_1782
- Synpcc7942_1833
- Synpcc7942_1834
- Synpcc7942_2299
- Synpcc7942_2365
- Synpcc7942_2374
- Synpcc7942_2514

iModulon: unchar_1 iModulon
Category: uncharacterized
